cystathioninuria
Homo sapiens, GenCC gene-disease validity submissions

Identifier: MONDO:0009058

Genes (1):
- CTH (cystathionine gamma-lyase): moderate (autosomal recessive, Ambry Genetics); definitive (autosomal recessive, ClinGen) PMID:3524616 PMID:12574942; supportive (autosomal recessive, Orphanet) PMID:19428278 PMID:20584029
